enflurane hypersensitive
Caenorhabditis elegans, WormBase phenotype annotations

Animals respond to the anesthetic enflurane at lower concentrations or shorter exposure times than control animals.

Identifier: WBPhenotype:0001608
Parent terms: is a anesthetic hypersensitive; is a chemical hypersensitive

Genes whose perturbation gives this phenotype (2):
- gas-1 (putative NADH dehydrogenase): (allele) WBPaper00002037
- gas-2: (allele) WBPaper00002037
